Set: MDAMB157
Species: Homo sapiens
Database: Harmonizome dataset DepMap CRISPR Gene Dependency
Description: Breast Invasive Ductal Carcinoma cell line (Cancer Dependency Map)
Link: https://depmap.org/portal/cell_line/ACH-000621
Set type: cell line
Association: gene-cell line associations by sensitivity of cell line to gene knockdown
Measurement: relative cell proliferation

Genes (310):
DMXL2, ROGDI, SLCO1B3, OR2G2, TOLLIP, PRLH, OR2T29, CDKN1A, SLCO1C1, OR6F1, GYS2, PDGFRB, KIFC1, OR52K2, SDC2, CDH16, MYH10, FCRLA, SPATA18, C16orf96, MMP14, TSSK2, MON2, VDAC2, OR2M5,
TMEM25, ENAH, OR4L1, GHDC, ZDHHC4, ADAM32, IAPP, OR7D2, GNRHR, C3orf18, PBRM1, KCNMB1, CCNE1, SMPD3, CHLSN, GFRA3, LMTK3, HYAL1, RFX1, MAN2A2, ARMCX4, MMP15, ANK1, KRT18, HAO2,
UGT1A3, KCNJ2, FXYD3, P2RY11, RPS6KB2, ZRANB1, HTR3A, VPS26C, CD300A, RIC8A, ZMAT4, BEGAIN, RNASE10, ZNF627, MS4A14, GABRR2, ABHD16B, OR2V2, PRKCA, ZNF169, DYRK1A, LMAN1L, AAAS, DACT1, RIMS4,
IGFL2, KLHL20, OR1L4, KLHL30, BCAR1, TJAP1, UGDH, ODAD3, NUDT22, IFNB1, OR56A3, YIF1B, PRR32, OR7A5, POMGNT1, TROAP, TMEM213, ANKRD12, DAAM1, RAET1E, CNGB1, ADGRG3, TGM3, NELL1, OR10W1,
SHISA2, OR13J1, PECR, GPC2, MFAP5, ZNF195, MFF, MYO1B, ATP6V0A4, SOSTDC1, DNAL1, NRXN2, GPHA2, B3GNT8, ZNF763, GRID2IP, RHBDD2, PRLHR, OR2M7, DMRT2, GPIHBP1, WNT6, IL40, SPATS1, OR5A1,
NOMO1, DRC7, RAD54L, LARP7, OR1M1, NID2, TMEM250, OR4K14, FZR1, OR2M2, OR5B2, GFRAL, RASSF2, LALBA, FRZB, KREMEN1, NPY2R, TMEM196, RAB21, SLC22A25, ZNF585B, CLDN20, CRABP1, ARMC9, MAGEB1,
TNFSF11, SULT1A2, ZFX, SPANXN5, ZC3HC1, FAM3D, GNG4, SLC35G3, PLEKHM3, PHYHD1, TLR5, PRR9, ADAMTS12, CETP, SPIDR, LPAR1, OR2C1, OAS2, KRTAP10-2, OR2M3, CREB3L2, FBXO42, AGRP, CAMKV, ARL15,
LHX5, OR8U1, ACSM2A, ADAMTSL2, KLF17, TTN, PHACTR4, CLDN19, PLAAT3, PRNP, FCGR3B, ACSM2B, TBC1D28, ASF1B, PLLP, TSPAN9, IER3IP1, PROX2, SYNDIG1L, NCCRP1, VEGFB, CFAP263, KYAT1, CIB3, PRSS37,
CALHM3, TAS2R16, MLNR, MT1F, UBB, OR51G2, COMMD3, TWIST1, TRPV6, SYNDIG1, GOT1L1, HUNK, LOXHD1, IQCF6, SLC22A3, PLCD4, ASPHD1, KPNA2, SCGB1D4, YIPF3, RBM12, GNA13, SOX18, CNN1, CDC25B,
SLC22A11, MS4A4A, NPR3, CCDC150, RNF14, NLRC5, OR51L1, KRTAP10-3, CXCR2, EXOC6B, OR4K17, LMNA, NHERF4, RNF215, DOCK7, ARC, SH3TC1, ZMAT3, PTPRR, LRRFIP1, CCL20, LOX, IQCF5, CCDC28B, ZC3H4,
SLC35D3, FCN2, CCL26, HLA-DPB1, ALG10, COMT, HEPACAM2, SARDH, ARMC10, RIPPLY1, NFATC2IP, TEX55, KRTAP12-2, POC1A, ZBED2, KMO, WIPF1, BIN3, TRNP1, ZNF263, CCDC13, TREML1, MMD2, BABAM1, CATSPERE,
FKBP2, FAM174B, TRPT1, CLEC4M, SEC24D, ZKSCAN7, PMFBP1, JAZF1, SORT1, WDR88, ZHX3, TSPO2, LY6H, KTN1, PRCD, WASHC4, TTLL9, PTGS2, MID1IP1, SIGLEC5, DIAPH3, SKOR2, APOOL, DBH, ADAMTS19,
DCC, GLUD2, R3HCC1, TMPRSS12, HSF4, GPBP1L1, EFCAB3, PPP2R5D, RCC2, SLC45A1
